Disease: neurodevelopmental disorder with epilepsy, spasticity, and brain atrophy
Species: Homo sapiens
Database: GenCC gene-disease validity submissions
Identifier: MONDO:0032894

Genes (1):
- TRAPPC4 (trafficking protein particle complex subunit 4): limited (autosomal recessive, Ambry Genetics); definitive (autosomal recessive, ClinGen) PMID:20972447 PMID:31794024; strong (autosomal recessive, Labcorp Genetics (formerly Invitae)) PMID:31794024 PMID:32901138; definitive (autosomal recessive, G2P) PMID:31794024 PMID:32125366; 1 more
